Organism: Mus musculus
Source: DIANA-TarBase v9

Targets supported by HITS-CLIP (1):
- Nfya (nuclear transcription factor-Y alpha)

microRNA: mmu-miR-7026-3p
